Relations of Homo sapiens CCDC140 in curated interaction databases, through Pathway Commons

CCDC140 interacts with ANKHD1 (BioGRID) [PMID 33961781]; ANKRD17 (BioGRID) [PMID 33961781]; ARK2N (BioGRID) [PMID 33961781]; BMS1 (BioGRID) [PMID 33961781]; BRIX1 (BioGRID) [PMID 33961781]; C1QBP (BioGRID) [PMID 33961781]; C7orf50 (BioGRID) [PMID 33961781]; CCDC106 (BioGRID) [PMID 33961781]; CENPC (BioGRID) [PMID 33961781]; CENPN (BioGRID) [PMID 33961781]; CENPU (BioGRID) [PMID 33961781]; DCAF16 (BioGRID) [PMID 33961781]; DDX21 (BioGRID) [PMID 33961781]; DDX27 (BioGRID) [PMID 33961781]; DDX31 (BioGRID) [PMID 33961781]; DDX51 (BioGRID) [PMID 33961781]; DHX57 (BioGRID) [PMID 33961781]; DKC1 (BioGRID) [PMID 33961781]; EBNA1BP2 (BioGRID) [PMID 33961781]; ELAVL4 (BioGRID) [PMID 33961781]; FARS2 (BioGRID) [PMID 33961781]; FBXO11 (BioGRID) [PMID 33961781]; FTSJ3 (BioGRID) [PMID 33961781]; GLYR1 (BioGRID) [PMID 33961781]; GTPBP4 (BioGRID) [PMID 33961781].
CCDC140 interacts with GZF1 (BioGRID) [PMID 33961781]; HP1BP3 (BioGRID) [PMID 33961781]; KRI1 (BioGRID) [PMID 33961781]; LARP1B (BioGRID) [PMID 33961781]; LARP7 (BioGRID) [PMID 33961781]; LLPH (BioGRID) [PMID 33961781]; LRP5 (BioGRID) [PMID 33961781]; MRPS7 (BioGRID) [PMID 33961781]; NAT10 (BioGRID) [PMID 33961781]; NCL (BioGRID) [PMID 33961781]; NEPRO (BioGRID) [PMID 33961781]; NMNAT1 (BioGRID) [PMID 33961781]; NOC3L (BioGRID) [PMID 33961781]; NOL8 (BioGRID) [PMID 33961781]; NPHP4 (BioGRID) [PMID 33961781]; NPM1 (BioGRID) [PMID 33961781]; NRDC (BioGRID) [PMID 33961781]; NSA2 (BioGRID) [PMID 33961781]; NSD2 (BioGRID) [PMID 33961781]; NVL (BioGRID) [PMID 33961781]; PUM3 (BioGRID) [PMID 33961781]; RAD51C (IntAct/BioGRID) [PMID 28514442]; RARA (BioGRID) [PMID 33961781]; RBM19 (BioGRID) [PMID 33961781]; RBM28 (BioGRID) [PMID 33961781].
CCDC140 interacts with RBM34 (BioGRID) [PMID 33961781]; REXO4 (BioGRID) [PMID 33961781]; RGS13 (IntAct/BioGRID) [PMID 28514442, 33961781]; RIOX2 (BioGRID) [PMID 33961781]; RPF1 (BioGRID) [PMID 33961781]; RPF2 (BioGRID) [PMID 33961781]; RPL10A (BioGRID) [PMID 33961781]; RPL13 (BioGRID) [PMID 33961781]; RPL13A (BioGRID) [PMID 33961781]; RPL14 (BioGRID) [PMID 33961781]; RPL17 (BioGRID) [PMID 33961781]; RPL18 (BioGRID) [PMID 33961781]; RPL18A (BioGRID) [PMID 33961781]; RPL19 (BioGRID) [PMID 33961781]; RPL26 (BioGRID) [PMID 33961781]; RPL26L1 (BioGRID) [PMID 33961781]; RPL3 (BioGRID) [PMID 33961781]; RPL32 (BioGRID) [PMID 33961781]; RPL36 (BioGRID) [PMID 33961781]; RPL4 (BioGRID) [PMID 33961781]; RPL5 (BioGRID) [PMID 33961781]; RPL6 (BioGRID) [PMID 33961781]; RPL7 (BioGRID) [PMID 33961781]; RPL7A (BioGRID) [PMID 33961781]; RPL7L1 (BioGRID) [PMID 33961781].
CCDC140 interacts with RPL8 (BioGRID) [PMID 33961781]; RPLP0 (BioGRID) [PMID 33961781]; RPLP2 (BioGRID) [PMID 33961781]; RPS15 (BioGRID) [PMID 33961781]; RPS16 (BioGRID) [PMID 33961781]; RPS26P11 (BioGRID) [PMID 33961781]; RPS3 (BioGRID) [PMID 33961781]; RPS9 (BioGRID) [PMID 33961781]; RRP8 (BioGRID) [PMID 33961781]; RRS1 (BioGRID) [PMID 33961781]; SF3B2 (BioGRID) [PMID 33961781]; SRBD1 (BioGRID) [PMID 33961781]; SRSF12 (BioGRID) [PMID 33961781]; STAU1 (BioGRID) [PMID 33961781]; STAU2 (BioGRID) [PMID 33961781]; TFB1M (BioGRID) [PMID 33961781]; TRIM26 (BioGRID) [PMID 33961781]; TRIM71 (BioGRID) [PMID 33961781]; TRMT1L (BioGRID) [PMID 33961781]; UBE2O (BioGRID) [PMID 33961781]; WDR36 (BioGRID) [PMID 33961781]; WDR74 (BioGRID) [PMID 33961781]; ZBTB24 (BioGRID) [PMID 33961781]; ZBTB48 (BioGRID) [PMID 33961781]; ZC3H10 (BioGRID) [PMID 33961781].
CCDC140 interacts with ZC3HAV1 (BioGRID) [PMID 33961781]; ZCCHC17 (BioGRID) [PMID 33961781]; ZFP62 (BioGRID) [PMID 33961781]; ZNF184 (BioGRID) [PMID 33961781]; ZNF189 (BioGRID) [PMID 33961781]; ZNF22 (BioGRID) [PMID 33961781]; ZNF317 (BioGRID) [PMID 33961781]; ZNF346 (BioGRID) [PMID 33961781]; ZNF384 (BioGRID) [PMID 33961781]; ZNF446 (BioGRID) [PMID 33961781]; ZNF668 (BioGRID) [PMID 33961781]; ZNF70 (BioGRID) [PMID 33961781]; ZNF770 (BioGRID) [PMID 33961781]; ZNF865 (BioGRID) [PMID 33961781]; ZSCAN25 (BioGRID) [PMID 33961781].